# adenylate cyclase activity

Organism: Saccharomyces cerevisiae S288C
Source: Gene Ontology annotations
Aspect: molecular function
Evidence codes: IDA direct assay; IEA electronic annotation; IMP mutant phenotype

Catalysis of the reaction: ATP = 3',5'-cyclic AMP + diphosphate.

Genes annotated directly (1):
- CYR1 (adenylate cyclase): enables, IDA PMID:2934138; IMP PMID:6360999; IEA

Complexes and other annotated entities (1):
- Adenylyl cyclase complex: enables, IDA PMID:9032232

Identifier: GO:0004016
Synonyms: adenylyl cyclase activity
Parent terms: is a cyclase activity; is a phosphorus-oxygen lyase activity
